Organism: Bos taurus
Source: Gene Ontology annotations
Aspect: biological process
Evidence codes: IEA electronic annotation

Genes annotated directly (2):
- BCR (BCR activator of RhoGEF and GTPase): involved in, IEA
- IL27RA (interleukin 27 receptor subunit alpha): involved in, IEA

Further genes annotated to more specific terms (1):
- PTGER4 (prostaglandin E receptor 4)

GO term: negative regulation of cellular extravasation
Any process that stops, prevents, or reduces the frequency, rate, or extent of cellular extravasation.
Identifier: GO:0002692
Synonyms: down regulation of cellular extravasation; down-regulation of cellular extravasation; downregulation of cellular extravasation
Parent terms: is a negative regulation of leukocyte migration; is a regulation of cellular extravasation
Regulates: negatively regulates cellular extravasation
Child terms with annotated genes: negative regulation of T cell extravasation (1); negative regulation of eosinophil extravasation (1)
